GO term: rRNA primary transcript binding
Species: Sus scrofa
Database: Gene Ontology annotations
Description: Binding to an unprocessed ribosomal RNA transcript.
Identifier: GO:0042134
Synonyms: pre-rRNA binding
Parent terms: is a rRNA binding
Aspect: molecular function
Evidence codes: IBA biological aspect of ancestor; IEA electronic annotation; ISS sequence or structural similarity

Genes annotated directly (4):
- CAVIN1 (caveolae associated protein 1): enables, IBA; IEA
- IMP4 (IMP U3 small nucleolar ribonucleoprotein 4): enables, IEA; IBA
- LIPE (lipase E, hormone sensitive type): enables, ISS PMID:9582279
- RPF1 (ribosome production factor 1 homolog): enables, IEA; IBA
